Organism: Homo sapiens
Source: miEAA, NPInter precursor

microRNAs (2):
hsa-mir-222, hsa-mir-30c-1

microRNA set: RP11-488C13.7
